PTGDR2
Homo sapiens, Harmonizome dataset Pathway Commons Protein-Protein Interactions

prostaglandin D2 receptor 2. This gene encodes a G-protein-coupled receptor that is preferentially expressed in CD4+ effector T helper 2 (Th2) cells. This protein is a prostaglandin D2 receptor that mediates the pro-inflammatory chemotaxis of eosinophils, basophils, and Th2 lymphocytes generated during allergic inflammation. Single nucleotide polymorphisms in the 3' UTR of this gene have been associated with asthma susceptibility.[provided by RefSeq, Mar 2011] (NCBI Entrez Gene Database, 11251)

Link: http://www.ncbi.nlm.nih.gov/gene/11251
Set type: interacting protein
Association: protein-protein associations from low-throughput or high-throughput protein-protein interaction data
Measurement: association by data aggregation

Genes (3):
- JKAMP (JNK1/MAPK8 associated membrane protein)
- ANKRD13C (ankyrin repeat domain 13C)
- RNF5 (ring finger protein 5)
